nucleotide binding
Arabidopsis thaliana, Gene Ontology annotations

Binding to a nucleotide, any compound consisting of a nucleoside that is esterified with (ortho)phosphate or an oligophosphate at any hydroxyl group on the ribose or deoxyribose.

Identifier: GO:0000166
Parent terms: is a nucleoside phosphate binding; is a heterocyclic compound binding
Child terms with annotated genes: methyl-CpG binding (20); methyl-CpNpG binding (8); methyl-CpNpN binding (8); purine nucleotide binding (2533); ribonucleotide binding (2422); flavin adenine dinucleotide binding (159)
Aspect: molecular function
Further genes annotated only to more specific terms: 2430
Evidence codes: IDA direct assay; IEA electronic annotation; IMP mutant phenotype; ISS sequence or structural similarity; TAS traceable author statement

Genes annotated directly (7):
- ATRZ-1A (RNA-binding (RRM/RBD/RNP motifs) family protein with retrovirus zinc finger-like domain-containing protein): enables, IDA PMID:15941401
- DRT100 (Leucine-rich repeat (LRR) family protein): enables, ISS PMID:1518832
- RPM1 (NB-ARC domain-containing disease resistance protein): enables, ISS PMID:7638602
- RPP5 (Disease resistance protein (TIR-NBS-LRR class) family): enables, TAS PMID:10571892
- RPP8 (Disease resistance protein (CC-NBS-LRR class) family): enables, ISS PMID:10571892
- RPS5 (Disease resistance protein (CC-NBS-LRR class) family): enables, IMP PMID:9724691
- SNC1 (TIR-NBS-LRR class disease resistance protein): enables, ISS PMID:11605952

Genes annotated directly: enables, IEA (277):
AT3G45670, AT1G04700, AT1G79470, HA9, HA1, AT5G14720, AT4G09670, AT1G29740, ADSS, AT3G28956, HA11, AT5G45430, AT3G03940, NRPB4, AT4G29450, DMC1, TIL1, AT5G62710, AT1G29730, OVA4, MAPKKK15, AT1G20750, ECA4, AT1G51850, AT5G56890,
AT3G27870, AT1G72700, AT5G51770, TIL2, AT4G23050, AT2G17530, AT5G18190, AT1G79890, AT1G03920, AT2G29000, ECA1, AT3G30805, RSY3, ECA2, AT4G29990, AT3G46420, AT3G15220, AT1G52540, ABO6, AT4G01330, AT5G11850, AT4G08800, PEPKR1, AT1G77280, AT3G22910,
AT5G38830, AT2G32415, AT3G58140, NS1, AT1G29880, REV3, AT2G34290, RMI1, AT2G25760, OVA2, AT1G26130, AT2G37690, AT4G26870, HA4, AT3G16600, HA7, AT2G28940, AT3G13670, ACA9, HA6, RAD51C, AT1G20720, AT4G14350, AT1G79640, AT5G65530,
AT1G53050, AT1G16350, ALA2, emb1027, AT5G27470, AT3G59110, AT4G02010, AT4G22940, AT3G45790, AT5G40540, AT5G63940, ACA11, OVA1, AT1G54280, AT5G08110, AT3G24715, AT1G68710, AT4G02630, ERS, AT1G74330, RECQ4B, AT1G74490, AT5G63960, AT1G34200, ACA8,
AT5G42440, AT1G66530, AT5G35910, AT5G11020, ACA2, AT1G56720, AT5G26710, EMB2768, EMB269, SYNC3, AT2G33840, AT4G19110, AT5G25930, ATKRS-1, AT4G24100, AT3G20790, AT1G49100, AT4G31180, AT1G71530, ATN1, AT3G58640, MAPKKK21, AT5G57610, AT2G18890, AT1G36005,
OVA5, PDR2, HA8, AT3G47580, ACA10, AT1G09440, AT1G51805, HMA3, AT3G46370, AT1G57700, AT3G62120, AT5G62950, SRS, AT5G26830, AT1G05120, AT1G11100, CHR18, AT3G13900, AT3G05050, AT5G59660, AT2G07020, PAA2, AT4G17370, MAPKKK16, AT1G56120,
AT3G46400, AT3G08840, AT3G46355, CHR34, ICU2, AT3G50720, AT3G16565, AT5G19720, AT1G54440, EMB2247, AT4G09012, AT5G18910, AT3G44850, AT5G22840, ACA7, AT4G11730, AT1G28350, AT3G46920, SYNC1, AT2G31010, AHA10, AT5G01950, SRPK4, AT1G66130, AT4G18250,
MAPKKK19, AT5G39390, AT1G27160, AT2G39110, RAD51, AT5G49780, ALA3, AT2G25220, AT5G53010, AT2G37050, ACA4, AT1G76360, AT5G01850, OVA6, AT3G46410, AT1G30640, AT2G19400, AT4G10010, AT5G39960, EMB2761, AT4G39280, AT5G35960, AT3G63380, AT4G13780, PK3,
AT3G23310, AT1G18160, AT4G33080, HA5, AT4G32000, AT3G50730, RAN1, ALA1, AT3G46140, NS2, EMB2369, AT4G33760, AT4G24480, AT5G09890, AT1G70430, AT3G19300, AT5G10880, HMA1, AT5G07810, HMA2, ACA1, AT3G58690, ACA.l, AT1G17500, AT1G72550,
OVA9, AT3G09010, AT1G70250, AT1G21590, HA2, AT1G70450, AT5G44290, AT1G03740, AT1G51910, AT1G09620, HMA5, ALATS, AT1G16270, AT2G20470, EDA16, AT1G29870, RECQL2, AT4G10320, MAPKKK13, AT1G33770, HMA4, AT1G79620, ATMAP4K ALPHA1, SYCO ARATH, AT3G04600,
ECA3, AT1G51870, AT1G17960, EMB1030, AT2G05060, AT4G10730, AT3G26700, AT1G63660, EDD1, AT1G51830, PAA1, AT5G57035, MAPKKK14, AT5G50180, HA3, AT2G42640, AT3G21450, AT2G28970, AT3G47090, AT1G68420, AT3G25610, AT3G01085, RECQ4A, NRPD4, AT3G56300,
AT1G61860, TWN2
